# Epithelial cells, Lung

Organism: Homo sapiens
Source: singleCellBase
Tissue: Lung

Markers, PMID 33419885 (1):
SCGB1A1

Markers, PMID 31840053 (1):
AQP5

Markers, PMID 31080358 (1):
SCGB1A1

Markers, PMID 29988129 (2):
- CAPS (calcyphosine)
- TPPP3 (tubulin polymerization promoting protein family member 3)

Markers, PMID 29988129 (4):
- CAPS (calcyphosine)
- CIMAP3 (ciliary microtubule associated protein 3)
- SNTN (sentan, cilia apical structure protein)
- TMEM190 (transmembrane protein 190)

Markers, PMID 29988129 (2):
CAPS, TPPP3

Markers, PMID 30359271 (1):
- EPCAM (epithelial cell adhesion molecule)

Markers, PMID 32479746 (1):
SOX4

Markers, PMID 31840053 (35):
ABCA3, AGR2, ALDH1A1, AVIL, BPIFB1, CFAP144, CFAP263, CXCL17, DCLK1, DNAH11, DNAH9, DYNLRB2, FOXJ1, KRT14, KRT15, KRT5, LTC4S, LYPD2, NPW, PLCG2, POU2F3, RGS13, S100A2, S100G, SCGB3A1,
SCGB3A2, SFTPA1, SFTPB, SFTPD, SH2D6, SOX9, TFF3, TMEM212, TP63, TPPP3

Markers, PMID 32004478 (15):
NPC2 CEACAM6 PSA PGC CEBPD CXCL2 LAMP3 SFTPD CLDN18 NAPSA PRSS1 SLC34A2 SFTPB CXCL8 SFTPC

Markers, PMID 32042191 (3):
- CDH1 (cadherin 1)
- SOX12 (SRY-box transcription factor 12)
- SOX9 (SRY-box transcription factor 9)

Markers, PMID 32385277 (10):
SFTPC RFX2 CDH1 SCGB1A1 EPCAM KRT18 KRT19 AGER FOXJ1 LAMP3

Markers, PMID 32398875 (2):
TPPP3, KRT18

Markers, PMID 32549766 (3):
AGR3, FOLR1, SFTPD

Markers, PMID 32603599 (3):
CDH1, EPCAM, KRT8

Markers, PMID 29988129 (8):
AGER CAV1 CYP4B1 EMP2 ICAM1 RGCC SPOCK2 UPK3B

Markers, PMID 32692579 (1):
- EPCAM (epithelial cell adhesion molecule)

Markers, PMID 32891189 (1):
EPCAM

Markers, PMID 32891189 (1):
EPCAM

Markers, PMID 33159078 (3):
SFTPD, SFTPA, SFTPC

Markers, PMID 33159078 (3):
AGER, AQP4, HOPX

Markers, PMID 33159078 (2):
- KRT18 (keratin 18)
- MSLN (mesothelin)

Markers, PMID 33232663 (3):
- CDH1 (cadherin 1)
- SOX9 (SRY-box transcription factor 9)
- NKX2-1 (NK2 homeobox 1)

Subtypes: Airway epithelial cells; ATI cells; Bronchial epithelial cells; Epithelial cells 1; EPITHELIAL 1; Epithelial progenitors; Alveolar epithelial type 2 cells; AT1, AT2, Club, Ciliated; ALVEOLAR 5; Alveolar Epithelial-2; Alveolar Epithelial-1; Alveolar epithelial precursors
Papers: ERG-Mediated Coregulator Complex Formation Maintains Androgen Receptor Signaling in Prostate Cancer | Single-cell connectomic analysis of adult mammalian lungs | Endothelial heterogeneity across distinct vascular beds during homeostasis and inflammation | Phenotype molding of stromal cells in the lung tumor microenvironment | FBXO19 promotes cell proliferation through activation of Akt in lung adenocarcinoma cells
